Organism: Homo sapiens
Source: Harmonizome dataset DisGeNET Gene-Disease Associations
Set type: disease
Association: gene-disease associations curated from genetic association studies
Measurement: genetic association by data aggregation from genome-wide association and other genetic association studies

Genes (33):
- BMI1 (BMI1 proto-oncogene, polycomb ring finger)
- CCR10 (C-C motif chemokine receptor 10)
- CCR3 (C-C motif chemokine receptor 3)
- CCR4 (C-C motif chemokine receptor 4)
- CDKN2A (cyclin dependent kinase inhibitor 2A)
- CDKN2B (cyclin dependent kinase inhibitor 2B)
- COMMD3-BMI1 (COMMD3-BMI1 readthrough)
- FAS (Fas cell surface death receptor)
- IL15 (interleukin 15)
- IL17A (interleukin 17A)
- IL2 (interleukin 2)
- IL2RA (interleukin 2 receptor subunit alpha)
- IL31 (interleukin 31)
- IL36G (interleukin 36 gamma)
- IL37 (interleukin 37)
- ISG20 (interferon stimulated exonuclease gene 20)
- KIR3DL2 (killer cell immunoglobulin like receptor, three Ig domains and long cytoplasmic tail 2)
- MRPL28 (mitochondrial ribosomal protein L28)
- NXT1 (nuclear transport factor 2 like export factor 1)
- PARP1 (poly(ADP-ribose) polymerase 1)
- PLCG1 (phospholipase C gamma 1)
- PLVAP (plasmalemma vesicle associated protein)
- SERPINH1 (serpin family H member 1)
- SUB1 (SUB1 regulator of transcription)
- TCL1A (TCL1 family AKT coactivator A)
- TCL1B (TCL1 family AKT coactivator B)
- TNFRSF1B (TNF receptor superfamily member 1B)
- TNFRSF8 (TNF receptor superfamily member 8)
- TNFRSF9 (TNF receptor superfamily member 9)
- TNFSF9 (TNF superfamily member 9)
- TOX (thymocyte selection associated high mobility group box)
- TSPYL2 (TSPY like 2)
- VEGFA (vascular endothelial growth factor A)

Gene set: Mycosis Fungoides
OMIM mapping confirmed by DO. [SN]. (Human Disease Ontology, DOID_8691)
Link: https://www.disgenet.org/browser/0/1/0/C0854850
